endoribonuclease inhibitor activity
Homo sapiens, Gene Ontology annotations

Binds to and stops, prevents or reduces the activity of endoribonuclease.

Identifier: GO:0060698
Parent terms: is a ribonuclease inhibitor activity
Aspect: molecular function
Evidence codes: IBA biological aspect of ancestor; IDA direct assay; IEA electronic annotation

Genes annotated directly (2):
- ABCE1 (ATP binding cassette subfamily E member 1): enables, IDA PMID:7539425
- TMBIM6 (transmembrane BAX inhibitor motif containing 6): enables, IDA (has input ERN1) PMID:19328063; IBA; IEA
